GO term: regulation of DNA-templated transcription
Species: Nakaseomyces glabratus CBS 138
Database: Gene Ontology annotations
Description: Any process that modulates the frequency, rate or extent of cellular DNA-templated transcription.
Identifier: GO:0006355
Synonyms: regulation of cellular transcription, DNA-dependent; regulation of transcription, DNA-dependent; regulation of transcription, DNA-templated
Parent terms: is a regulation of gene expression; is a regulation of RNA biosynthetic process
Regulates: regulates DNA-templated transcription
Child terms with annotated genes: regulation of transcription by RNA polymerase II (76); regulation of mating-type specific transcription, DNA-templated (2); regulation of DNA-templated transcription elongation (3); negative regulation of DNA-templated transcription (26); positive regulation of DNA-templated transcription (34); regulation of DNA-templated transcription initiation (3)
Aspect: biological process
Evidence codes: IEA electronic annotation

Genes annotated directly: acts upstream of or within, IEA (108):
- AMT1
- ANC1
- AP1
- AP5
- ARG81 (Arg81p)
- CAD1 (Cad1p)
- CAGL0A00583g
- CAGL0A04235g
- CAGL0B00242g
- CAGL0B01375g
- CAGL0B03553g
- CAGL0B04609g
- CAGL0B04895g
- CAGL0C01551g
- CAGL0D00462g
- CAGL0D01342g
- CAGL0D01650g
- CAGL0D02486g
- CAGL0D02904g
- CAGL0D03608g
- CAGL0D05786g
- CAGL0E02805g
- CAGL0E05434g
- CAGL0F02519g
- CAGL0F03025g
- CAGL0F05159g
- CAGL0F06039g
- CAGL0F08195g
- CAGL0G01782g
- CAGL0G04389g
- CAGL0G07249g
- CAGL0G08844g
- CAGL0G08866g
- CAGL0G09757g
- CAGL0H00396g
- CAGL0H01683g
- CAGL0H03443g
- CAGL0H03751g
- CAGL0I00308g
- CAGL0I00902g
- CAGL0I00968g
- CAGL0I03388g
- CAGL0I07183g
- CAGL0J03608g
- CAGL0J03696g
- CAGL0J04400g
- CAGL0J07150g
- CAGL0J10120g
- CAGL0J11594g
- CAGL0K02321g
- CAGL0K03773g
- CAGL0K06985g
- CAGL0K09746g
- CAGL0K11902g
- CAGL0L01001g
- CAGL0L02739g
- CAGL0L03069g
- CAGL0L03157g
- CAGL0L03377g
- CAGL0L03674g
- CAGL0L04400g
- CAGL0L04576g
- CAGL0L06776g
- CAGL0L09691g
- CAGL0M02651g
- CAGL0M03025g
- CAGL0M05907g
- CAGL0M07590g
- CAGL0M11440g
- CAGL0M12298g
- CEP3 (Cep3p)
- CST6 (Cst6p)
- GAL11A (GAL11A)
- GAL11B
- GAT1 (Gat1p)
- GCN4 (amino acid starvation-responsive transcription factor GCN4)
- HAA1 (Haa1p)
- HAC1 (transcription factor HAC1)
- HAL9 (Hal9p)
- HAP1A
- HAP1B
- HAP2 (transcription activator HAP2)
- HAP4 (transcription factor HAP4)
- MATalpha2 (homeobox domain-containing protein)
- MET28 (Met28p)
- MTL1a
- MTLalpha2
- NDT80 (transcription factor NDT80)
- PHO2 (Pho2p)
- RGT1 (Rgt1p)
- SEF1 (Sef1p)
- SIN3 (transcriptional regulator SIN3)
- SKO1 (Sko1p)
- STE12
- STE12B
- SUT1 (Sut1p)
- SUT2 (Sut2p)
- TEC1 (Tec1p)
- TEC2
- TOS8 (Tos8p)
- UPC2B
- WAR1 (War1p)
- YAP3 (Yap3p)
- YAP3b (bZIP transcription factor)
- YAP6 (Yap6p)
- YAP7 (bZIP transcription factor)
- ZCF11
- ZCF15

Further genes annotated to more specific terms (75):
- ABF1 (DNA-binding protein ABF1)
- BRE1 (E3 ubiquitin-protein ligase BRE1)
- CAGL0A01408g
- CAGL0A01914g
- CAGL0B04037g
- CAGL0C00759g
- CAGL0C01419g
- CAGL0C02893g
- CAGL0D01012g
- CAGL0D02002g
- CAGL0D02992g
- CAGL0D03168g
- CAGL0D03828g
- CAGL0D04136g
- CAGL0D05368g
- CAGL0D05478g
- CAGL0E01551g
- CAGL0F04741g
- CAGL0F05621g
- CAGL0G07865g
- CAGL0G09020g
- CAGL0H04697g
- CAGL0H09350g
- CAGL0H10318g
- CAGL0I05390g
- CAGL0I05742g
- CAGL0I06985g
- CAGL0I08195g
- CAGL0I08261g
- CAGL0I08525g
- CAGL0I09504g
- CAGL0J09548g
- CAGL0J10472g
- CAGL0J11638g
- CAGL0K02343g
- CAGL0K03531g
- CAGL0K05115g
- CAGL0L04620g
- CAGL0L12650g
- CAGL0M05247g
- CAGL0M06875g
- CAGL0M09515g
- CAGL0M11286g
- CKA2 (casein kinase 2 catalytic subunit CKA2)
- CKB2 (casein kinase 2 regulatory subunit CKB2)
- GCN5 (histone acetyltransferase GCN5)
- GLC7 (type 1 serine/threonine-protein phosphatase catalytic subunit GLC7)
- GLN3 (nitrogen-responsive transcriptional regulator GLN3)
- MATalpha1 (transcriptional co-activator mating type protein alpha)
- MCM1 (MCM1)
- MED1 (Med1p)
- OPI1 (transcriptional regulator OPI1)
- PDC2 (Pdc2p)
- PDR1 (drug-responsive transcription factor PDR1)
- PGD1 (PGD1)
- PHO4 (phosphate-sensing transcription factor PHO4)
- RAD6 (E2 ubiquitin-conjugating protein RAD6)
- RGR1 (Rgr1p)
- RPN4 (stress-regulated transcription factor RPN4)
- RTT106 (Rtt106p)
- SET1 (histone methyltransferase SET1)
- SKN7 (kinase-regulated stress-responsive transcription factor SKN7)
- SNF1 (AMP-activated serine/threonine-protein kinase catalytic subunit SNF1)
- SNF2 (SWI/SNF catalytic subunit SNF2)
- SRB8 (Srb8p)
- STB5 (Stb5p)
- STH1 (RSC chromatin remodeling complex ATPase subunit STH1)
- SUS1 (Sus1p)
- THI3 (branched-chain-2-oxoacid decarboxylase THI3)
- TOG1
- TSA1 (thioredoxin peroxidase TSA1)
- TUP11
- UPC2A
- YPK2 (putative protein kinase YPK2)
- ZAP1 (Zap1p)
